GO term: alpha-1,3-mannosyltransferase activity
Species: Drosophila melanogaster
Database: Gene Ontology annotations
Description: Catalysis of the transfer of a mannose residue to an oligosaccharide, forming an alpha-(1->3) linkage.
Identifier: GO:0000033
Parent terms: is a mannosyltransferase activity
Child terms with annotated genes: GDP-Man:Man(1)GlcNAc(2)-PP-Dol alpha-1,3-mannosyltransferase activity (1); dol-P-Man:Man(5)GlcNAc(2)-PP-Dol alpha-1,3-mannosyltransferase activity (1)
Aspect: molecular function
Evidence codes: IBA biological aspect of ancestor

Genes annotated directly (1):
- Alg2 (ALG2, alpha-1,3/1,6-mannosyltransferase): enables, IBA

Further genes annotated to more specific terms (1):
Alg3
